Set: Establishment of Sister Chromatid Cohesion
Species: Homo sapiens
Database: Harmonizome dataset Reactome Pathways 2014
Description: The process in which the sister chromatids of a replicated chromosome become associated with each other during S phase. (Gene Ontology, GO_0034085)
Link: http://www.reactome.org/PathwayBrowser/#/R-HSA-2468052
Set type: pathway

Genes (11):
- CDCA5 (cell division cycle associated 5)
- ESCO1 (establishment of sister chromatid cohesion N-acetyltransferase 1)
- RAD21 (RAD21 cohesin complex component)
- STAG1 (STAG1 cohesin complex component)
- ESCO2 (establishment of sister chromatid cohesion N-acetyltransferase 2)
- PDS5A (PDS5 cohesin associated factor A)
- SMC1A (structural maintenance of chromosomes 1A)
- WAPL (WAPL cohesin release factor)
- STAG2 (STAG2 cohesin complex component)
- PDS5B (PDS5 cohesin associated factor B)
- SMC3 (structural maintenance of chromosomes 3)
